Gene set: brain cancer cell
Species: Homo sapiens
Database: Harmonizome dataset TISSUES Curated Tissue Protein Expression Evidence Scores
Description: Cancer cell of the central information processing center of the body. Tumors in the brain can be malignant or benign, and can occur at any age. Only malignant tumors are cancerous. Primary brain tumors cancer initially forms in the brain tissue. Secondary brain tumors cancers are cancers that have spread to the brain tissue (metastasized) from elsewhere in the body. Secondary brain cancer is named for the organ or tissue in which the cancer begins, such as lung cancer with secondary brain metastasis. (BRENDA Tissue and Enzyme Source Ontology, BTO_0001573)
Set type: tissue
Association: protein-tissue associations by integrating evidence from manual literature curation
Measurement: association by literature curation

Genes (7):
CNR1, OGA, SLITRK3, TOMM7, CKAP5, MIA2, SLITRK5
